Organism: Homo sapiens
Source: Harmonizome dataset GO Cellular Component Annotations 2023
Set type: cellular component
Association: gene-cellular component associations from curated gene annotations
Measurement: association by literature curation

Genes (101):
- ACAN (aggrecan)
- AGRN (agrin)
- AGRP (agouti related neuropeptide)
- APP (amyloid beta precursor protein)
- BCAN (brevican)
- BGLAP (bone gamma-carboxyglutamate protein)
- BGN (biglycan)
- BPNT2 (3'(2'), 5'-bisphosphate nucleotidase 2)
- CGA (glycoprotein hormones, alpha polypeptide)
- CGB3 (chorionic gonadotropin subunit beta 3)
- CSPG4 (chondroitin sulfate proteoglycan 4)
- CSPG5 (chondroitin sulfate proteoglycan 5)
- DAG1 (dystroglycan 1)
- DCN (decorin)
- DEFA1 (defensin alpha 1)
- DEFA3 (defensin alpha 3)
- DEFA4 (defensin alpha 4)
- DEFA5 (defensin alpha 5)
- DEFA6 (defensin alpha 6)
- DEFB1 (defensin beta 1)
- DEFB103A (defensin beta 103A)
- DEFB4A (defensin beta 4A)
- ERO1A (endoplasmic reticulum oxidoreductase 1 alpha)
- F10 (coagulation factor X)
- F2 (coagulation factor II, thrombin)
- F7 (coagulation factor VII)
- F8 (coagulation factor VIII)
- F9 (coagulation factor IX)
- FGF23 (fibroblast growth factor 23)
- FMOD (fibromodulin)
- FURIN (furin, paired basic amino acid cleaving enzyme)
- GAS6 (growth arrest specific 6)
- GOLIM4 (golgi integral membrane protein 4)
- GPC1 (glypican 1)
- GPC2 (glypican 2)
- GPC3 (glypican 3)
- GPC4 (glypican 4)
- GPC5 (glypican 5)
- GPC6 (glypican 6)
- HS3ST1 (heparan sulfate-glucosamine 3-sulfotransferase 1)
- HSPG2 (heparan sulfate proteoglycan 2)
- INS (insulin)
- KERA (keratocan)
- LALBA (lactalbumin alpha)
- LUM (lumican)
- MMP11 (matrix metallopeptidase 11)
- MMP14 (matrix metallopeptidase 14)
- MMP16 (matrix metallopeptidase 16)
- MUC1 (mucin 1, cell surface associated)
- MUC12 (mucin 12, cell surface associated)
- MUC13 (mucin 13, cell surface associated)
- MUC15 (mucin 15, cell surface associated)
- MUC16 (mucin 16, cell surface associated)
- MUC17 (mucin 17, cell surface associated)
- MUC19 (mucin 19, oligomeric (gene/pseudogene))
- MUC2 (mucin 2, oligomeric mucus/gel-forming)
- MUC20 (mucin 20, cell surface associated)
- MUC21 (mucin 21, cell surface associated)
- MUC3A (mucin 3A, cell surface associated)
- MUC3B (mucin 3B, cell surface associated)
- MUC4 (mucin 4, cell surface associated)
- MUC5AC (mucin 5AC, oligomeric mucus/gel-forming)
- MUC5B (mucin 5B, oligomeric mucus/gel-forming)
- MUC6 (mucin 6, oligomeric mucus/gel-forming (gene/pseudogene))
- MUC7 (mucin 7, secreted)
- MUCL1 (mucin like 1)
- NCAN (neurocan)
- NGF (nerve growth factor)
- OGN (osteoglycin)
- OMD (osteomodulin)
- PCSK5 (proprotein convertase subtilisin/kexin type 5)
- PCSK6 (proprotein convertase subtilisin/kexin type 6)
- PDGFA (platelet derived growth factor subunit A)
- PDGFB (platelet derived growth factor subunit B)
- PODXL2 (podocalyxin like 2)
- PPIL2 (peptidylprolyl isomerase like 2)
- PRELP (proline and arginine rich end leucine rich repeat protein)
- PROC (protein C, inactivator of coagulation factors Va and VIIIa)
- PROS1 (protein S)
- PROZ (protein Z, vitamin K dependent plasma glycoprotein)
- RAB33B (RAB33B, member RAS oncogene family)
- RHBDF2 (rhomboid 5 homolog 2)
- SDC1 (syndecan 1)
- SDC2 (syndecan 2)
- SDC3 (syndecan 3)
- SDC4 (syndecan 4)
- SDF4 (stromal cell derived factor 4)
- SOD3 (superoxide dismutase 3)
- TGFB1 (transforming growth factor beta 1)
- UMOD (uromodulin)
- VCAN (versican)
- WNT1 (Wnt family member 1)
- WNT3 (Wnt family member 3)
- WNT3A (Wnt family member 3A)
- WNT4 (Wnt family member 4)
- WNT5A (Wnt family member 5A)
- WNT5B (Wnt family member 5B)
- WNT6 (Wnt family member 6)
- WNT7A (Wnt family member 7A)
- WNT7B (Wnt family member 7B)
- ZG16 (zymogen granule protein 16)

Gene list: Golgi lumen
The volume enclosed by the membranes of any cisterna or subcompartment of the Golgi apparatus, including the cis- and trans-Golgi networks. (Gene Ontology, GO_0005796)
Link: http://amigo.geneontology.org/amigo/term/GO:0005796
